microRNA set: GO0097150 neuronal stem cell maintenance
Species: Mus musculus
Database: miEAA, miRWalk GO mature

microRNAs (7):
- mmu-miR-124-3p
- mmu-miR-134-5p
- mmu-miR-181a-5p
- mmu-miR-219a-5p
- mmu-miR-23b-3p
- mmu-miR-7b-5p
- mmu-miR-9-5p
